Organism: Homo sapiens
Source: MSigDB 2026.2.Hs, GO biological process

Members (5):
SMO NF1 SLIT1 PTEN TUBA1A

Gene list: GOBP_FOREBRAIN_MORPHOGENESIS
forebrain morphogenesis
Exact source: GO:0048853
